GO term: amino acid:sodium symporter activity
Species: Mus musculus
Database: Gene Ontology annotations
Description: Enables the transfer of a solute or solutes from one side of a membrane to the other according to the reaction: amino acid(out) + Na+(out) = amino acid(in) + Na+(in).
Identifier: GO:0005283
Synonyms: sodium/excitatory amino acid symporter activity; sodium:amino acid symporter activity
Parent terms: is a amino acid:monoatomic cation symporter activity; is a solute:sodium symporter activity
Child terms with annotated genes: neutral L-amino acid:sodium symporter activity (10); proline:sodium symporter activity (8); gamma-aminobutyric acid:sodium:chloride symporter activity (6); neutral, basic amino acid:sodium:chloride symporter activity (1); glutamate:sodium symporter activity (5); alanine:sodium symporter activity (7); neutral L-amino acid:sodium:chloride symporter activity (1)
Aspect: molecular function
Evidence codes: IBA biological aspect of ancestor; IDA direct assay; IEA electronic annotation; ISO sequence orthology; ISS sequence or structural similarity

Genes annotated directly (8):
- Slc38a1 (solute carrier family 38, member 1): enables, ISS; ISO; IEA
- Slc38a2 (solute carrier family 38, member 2): enables, ISS; ISO; IEA
- Slc38a4 (solute carrier family 38, member 4): enables, IEA; ISO
- Slc6a1 (solute carrier family 6 (neurotransmitter transporter, GABA), member 1): enables, IDA (has input hypotaurine) PMID:30270321
- Slc6a11 (solute carrier family 6 (neurotransmitter transporter, GABA), member 11): enables, IDA (has input hypotaurine) PMID:30270321; IDA (has input beta-alanine) PMID:8420981
- Slc6a13 (solute carrier family 6 (neurotransmitter transporter, GABA), member 13): enables, IDA (has input hypotaurine) PMID:30270321; IDA (has input beta-alanine) PMID:8420981; IEA; ISO
- Slc6a6 (solute carrier family 6 (neurotransmitter transporter, taurine), member 6): enables, IDA (has input beta-alanine) PMID:1465453; IDA (has input hypotaurine) PMID:30270321; IDA (has input beta-alanine) PMID:9375654; IEA; 1 more
- Slc6a9 (solute carrier family 6 (neurotransmitter transporter, glycine), member 9): enables, IEA; IBA

Further genes annotated to more specific terms (18):
Slc1a1 Slc1a2 Slc1a3 Slc1a6 Slc1a7 Slc38a3 Slc38a7 Slc6a12 Slc6a14 Slc6a15 Slc6a17 Slc6a18 Slc6a19 Slc6a20a Slc6a20b Slc6a5 Slc6a7 Slc6a8
